(E/Z)-GO289
Homo sapiens, Probes & Drugs

Targets (4):
- CSNK2A3 (casein kinase 2 alpha 3): biochemical pActivity 8.15
- CSNK2A2 (casein kinase 2 alpha 2): biochemical pActivity 8.15
- CSNK2B (casein kinase 2 beta): biochemical pActivity 8.15
- CSNK2A1 (casein kinase 2 alpha 1): biochemical pActivity 8.15
